Disease: Bacteremia
Species: Rattus norvegicus
Database: Rat Genome Database disease ontology annotations
Description: The presence of viable bacteria circulating in the blood. Fever, chills, tachycardia, and tachypnea are common acute manifestations of bacteremia. The majority of cases are seen in already hospitalized patients, most of whom have underlying diseases or procedures which render their bloodstreams susceptible to invasion.
Identifier: DOID:9005036
Synonyms: Bacteremias; bacteriemia; BACTS1; BACTS2
Parent terms: is a bacterial infectious disease; part of bacterial sepsis
Child terms with annotated genes: Endotoxemia (165)
Evidence codes: IEP expression pattern; ISO sequence orthology

Genes annotated directly (22):
- C3 (complement C3): IEP PMID:11349015
- Ccl2 (C-C motif chemokine ligand 2): ISO PMID:22584776
- Cebpb (CCAAT/enhancer binding protein beta): ISO PMID:28784931
- Cfh (complement factor H): ISO PMID:22104107
- Cish (cytokine inducible SH2-containing protein): ISO from CTD | susceptibility, ISO from OMIM
- Cpb2 (carboxypeptidase B2): IEP PMID:17911187
- Crp (C-reactive protein): ISO PMID:18443549
- Csf2 (colony stimulating factor 2): treatment, ISO PMID:2192004
- Fcgr2a (Fc gamma receptor 2A): ISO PMID:21317643
- Hmgcr (3-hydroxy-3-methylglutaryl-CoA reductase): severity, ISO PMID:11565076
- Icam1 (intercellular adhesion molecule 1): ISO PMID:24891762
- Il17a (interleukin 17A): ISO PMID:21062445
- Il27 (interleukin 27): ISO PMID:26514771
- Itih4 (inter-alpha-trypsin inhibitor heavy chain 4): ISO PMID:33348064
- Mbl2 (mannose binding lectin 2): treatment, ISO PMID:16953214
- Nod2 (nucleotide-binding oligomerization domain containing 2): severity, ISO PMID:24086711
- Plat (plasminogen activator, tissue type): ISO from CTD PMID:1430592
- Plaur (plasminogen activator, urokinase receptor): severity, ISO PMID:21332843
- Serpinc1 (serpin family C member 1): treatment, ISO PMID:2679067
- Sod2 (superoxide dismutase 2): ISO PMID:24253037
- Tirap (TIR domain containing adaptor protein): ISO from OMIM; ISO from CTD PMID:17322885; ISO from ClinVar PMID:25741868
- Tlr4 (toll-like receptor 4): susceptibility, ISO PMID:18180796

Further genes annotated to more specific terms (158):
Abcb11, Abcb1a, Abcb1b, Abcc2, Abcc8, Ace, Ache, Actc1, Adamts1, Adipoq, Adipor2, Adra2a, Agtr2, Ahr, Akp3, Akt1, Aldoa, Alox5, Apoa1, Apob, Apoe, Asl, Ass1, Atf2, Atp5f1a,
Bax, Bche, Bcl2, C5ar1, Casp1, Casp3, Casp7, Casp9, Cbs, Ccl5, Ccr1, Cd14, Cd40, Cps1, Cs, Csf3, Cx3cl1, Cxcl1, Cxcl2, Cxcl6, Edn1, Ep300, Ephx2, Epo, F12,
F2, F3, F5, F7, F8, Fas, Fga, Foxp3, Gch1, Gfer, Ghr, Gpt, Gsr, Hmgb1, Hmox1, Hsf1, Hspa9, Hspd1, Htr2a, Ido1, Ido2, Ifng, Igf1, Igfals, Igfbp1,
Igfbp3, Igfbp5, Il10, Il13, Il1a, Il1b, Il1rn, Il6, Irak3, Irs1, Itga2b, Itgb3, Keap1, Lbp, Lcn2, Lpcat1, Ltc4s, Map2, Mapk14, Mapk8, Mc4r, Mif, Mir146a, Mir155, Mme,
Mmp3, Mt2, Mt3, Muc2, Myh6, Myh7, Nfe2l2, Nfkbia, Nos2, Nos3, Npy, Nr3c1, Otc, Pck1, Pck2, Pcsk1, Pcsk2, Pecam1, Pf4, Pgf, Pla2g7, Pparg, Prkaa1, Prkn, Proc,
Ptafr, Ptger1, Ptger2, Ptger3, Ptger4, Ptgis, Ptgs2, Ren, Serpine1, Serpinf1, Serping1, Slc18a3, Slc22a1, Slc22a2, Slc38a3, Slc38a5, Slc7a5, Slpi, Socs1, Socs3, Sparc, Stat5b, Tbxa2r, Tbxas1, Tdo2,
Tfpi, Thbd, Timp3, Tlr2, Tnf, Trem1, Vcam1, Vwf
